sterol carrier protein 2 deficiency
Homo sapiens, GenCC gene-disease validity submissions

Identifier: MONDO:0013391

Genes (1):
- SCP2 (sterol carrier protein 2): definitive (autosomal recessive, ClinGen) PMID:2925789 PMID:9553048; strong (autosomal recessive, Labcorp Genetics (formerly Invitae)) PMID:9553048 PMID:16685654; supportive (autosomal recessive, Orphanet) PMID:16685654; moderate (autosomal recessive, PanelApp Australia) PMID:16685654 PMID:26497993
